# microtubule-based movement

Organism: Candida tropicalis MYA-3404
Source: Gene Ontology annotations
Aspect: biological process
Evidence codes: IEA electronic annotation

A microtubule-based process that results in the movement of organelles, other microtubules, or other cellular components. Examples include motor-driven movement along microtubules and movement driven by polymerization or depolymerization of microtubules.

Genes annotated directly: acts upstream of or within, IEA (11):
- CTRG_02517 (uncharacterized protein)
- CTRG_02518 (uncharacterized protein)
- CTRG_03126 (uncharacterized protein)
- CTRG_04604 (uncharacterized protein)
- KAR3 (Kar3p)
- KIP1 (Kip1p)
- KIP2 (Kip2p)
- KIP3 (tubulin-dependent ATPase)
- KIP4 (Kip4p)
- TUB1 (alpha-tubulin)
- TUB2 (beta-1 tubulin)

Further genes annotated to more specific terms (1):
VPS34

Identifier: GO:0007018
Parent terms: is a microtubule-based process
Child terms with annotated genes: transport along microtubule (1); microtubule sliding (1)
